# dilated cardiomyopathy 1X

Organism: Saccharomyces cerevisiae S288C
Source: Alliance of Genome Resources disease annotations
Evidence codes: IEA electronic annotation

A dilated cardiomyopathy that has material basis in mutation in the FKTN gene on chromosome 9q31.

Associated genes (2):
- MNN14 (Mnn14p): implicated via orthology, IEA based on FKTN (Hsa)
- MNN4 (Mnn4p): implicated via orthology, IEA based on FKTN (Hsa)

Identifier: DOID:0110444
Synonyms: CMD1X; dilated cardiomyopathy, with mild or no proximal muscle weakness
Parent terms: is a autosomal recessive disease; is a dilated cardiomyopathy
